# fibroma

Organism: Xenopus laevis
Source: Alliance of Genome Resources disease annotations
Evidence codes: IEA electronic annotation

A connective tissue benign neoplasm composed of fibrous or connective tissues that derives from mesenchymal tissue.

Associated genes (8):
- antxr2.L (ANTXR cell adhesion molecule 2 L homeolog): implicated via orthology, IEA based on ANTXR2 (Hsa)
- antxr2.S (ANTXR cell adhesion molecule 2 S homeolog): implicated via orthology, IEA based on ANTXR2 (Hsa)
- ccn2.L (cellular communication network factor 2 L homeolog): marker via orthology, IEA based on CCN2 (Hsa)
- ccn2.S (cellular communication network factor 2 S homeolog): marker via orthology, IEA based on CCN2 (Hsa)
- pdgfra.L (platelet derived growth factor receptor alpha L homeolog): implicated via orthology, IEA based on PDGFRA (Hsa)
- pdgfra.S (platelet derived growth factor receptor alpha S homeolog): implicated via orthology, IEA based on PDGFRA (Hsa)
- serpine1.L (serpin peptidase inhibitor, clade E (nexin, plasminogen activator inhibitor type 1), member 1 L homeolog): implicated via orthology, IEA based on SERPINE1 (Hsa)
- serpine1.S (serpin peptidase inhibitor, clade E (nexin, plasminogen activator inhibitor type 1), member 1 S homeolog): implicated via orthology, IEA based on SERPINE1 (Hsa)

Further genes annotated to more specific terms (22):
irs1.L, col6a3.S, ada.S, tnrc6b.L, tnrc6b.S, col4a1.S, ada.L, apc.S, col4a2.S, nuak1.S, bet1l.S, col4a2.L, apc.L, ntm.L, ada.2.S, col6a3.L, dapk1.S, irs1.S, col4a1.L, nuak1.L, ntm.S, dapk1.L

Identifier: DOID:0050871
Synonyms: fibromas; fibromatoses; fibromatosis; Fibromyxoma; fibromyxomas; myxofibroma
Parent terms: is a connective tissue benign neoplasm; is a Fibrous Tissue Neoplasms
Child terms with annotated genes: uterine fibroid (20); Aggressive Fibromatosis (2)
